Organism: Homo sapiens
Source: Harmonizome dataset GeneRIF Biological Term Annotations
Set type: biological term
Association: gene-biological term associations from literature-supported statements describing functions of genes
Measurement: association by literature curation

Genes (62):
CTF1 TBX6 OXT CAMK2G CORIN TBX5 MUC16 NPPA NPR2 PDGFB GNAQ FAP ALB OSTN GATA4 CHGA IGF1 TBX18 VSNL1 NOS3 TNNI1 MMP9 ECE1 IL33R ADM
XBP1 S100B AVP DLL1 MAP3K20 JUN TNNI3 TNF NKX2-5 LGALS3 MAP3K5 HNRNPA1 SHOX NFKB1 F12 PRKCA IGF2R VASP MAPK14 AGT NPR1 REST FN1 CD34 EDN1
ADIPOQ CRP TNNT2 GUCY1B1 ACE2 LEP NPPB NPPC LIPE NPR3 PAK1 NEWENTRY

Gene list: natriuretic
